Organism: Sus scrofa
Source: Gene Ontology annotations
Aspect: biological process
Evidence codes: IBA biological aspect of ancestor; IEA electronic annotation; ISS sequence or structural similarity

Genes annotated directly (2):
- STAT1 (signal transducer and activator of transcription 1): involved in, ISS
- UBD (ubiquitin D): involved in, IBA; IEA

Genes annotated directly: involved in, IEA (14):
- CALCOCO2 (calcium binding and coiled-coil domain 2)
- CD74 (CD74 molecule)
- CIITA (class II major histocompatibility complex transactivator)
- CITED1 (Cbp/p300 interacting transactivator with Glu/Asp rich carboxy-terminal domain 1)
- CXCL16 (C-X-C motif chemokine ligand 16)
- GCH1 (GTP cyclohydrolase 1)
- IL23R (interleukin 23 receptor)
- KYNU (kynureninase)
- METTL1 (methyltransferase 1, tRNA methylguanosine)
- NUB1 (negative regulator of ubiquitin like proteins 1)
- SHFL (shiftless antiviral inhibitor of ribosomal frameshifting)
- SLC22A5 (solute carrier family 22 member 5)
- SNCA (synuclein alpha)
- TRIM21 (tripartite motif containing 21)

Genes annotated directly: involved in, IBA (5):
A0A5G2QA15, IFITM1, LOC100519082, LOC100626247, LOC102161418

Further genes annotated to more specific terms (29):
- AIF1 (allograft inflammatory factor 1)
- CAMK2A (calcium/calmodulin dependent protein kinase II alpha)
- CCL2 (chemokine (C-C motif) ligand 2)
- DAPK1 (death associated protein kinase 1)
- DAPK3 (death associated protein kinase 3)
- EPRS1 (glutamyl-prolyl-tRNA synthetase 1)
- GAPDH (glyceraldehyde-3-phosphate dehydrogenase)
- GBP1 (guanylate binding protein 1)
- GBP2 (guanylate binding protein 2, interferon-inducible)
- GBP5 (guanylate binding protein 5)
- IFNG (interferon gamma)
- IFNGR1 (interferon gamma receptor 1)
- IFNGR2 (interferon gamma receptor 2)
- IRF1 (interferon regulatory factor 1)
- JAK1 (Janus kinase 1)
- LOC100155195 (guanylate-binding protein 7)
- LOC100523310 (guanylate-binding protein 6)
- LOC100523668 (guanylate-binding protein 2-like)
- LOC102161784 (guanylate-binding protein 6)
- PDE12 (phosphodiesterase 12)
- PIM1 (Pim-1 proto-oncogene, serine/threonine kinase)
- RPL13A (ribosomal protein L13a)
- RPS6KB1 (ribosomal protein S6 kinase B1)
- SLC26A6 (solute carrier family 26 member 6)
- TLR2 (toll like receptor 2)
- TLR4 (toll like receptor 4)
- TNF (tumor necrosis factor)
- TYK2 (tyrosine kinase 2)
- WNT5A (Wnt family member 5A)

GO term: response to type II interferon
Any process that results in a change in state or activity of a cell or an organism (in terms of movement, secretion, enzyme production, gene expression, etc.) as a result of an interferon-gamma stimulus. Interferon-gamma is also known as type II interferon.
Identifier: GO:0034341
Synonyms: response to immune interferon
Parent terms: is a response to cytokine; part of innate immune response
Child terms with annotated genes: cellular response to type II interferon (30)
